Organism: Homo sapiens
Source: Harmonizome dataset Pathway Commons Protein-Protein Interactions
Set type: interacting protein
Association: protein-protein associations from low-throughput or high-throughput protein-protein interaction data
Measurement: association by data aggregation

Genes (278):
A1BG, A2M, ABCA6, ADRA1B, AGA, AHSG, ALB, AMBP, AMPD3, AOAH, AP1M1, AP4E1, APCS, APOA1, APOA2, APOA4, APOC1, APOC2, APOC3, APOE, APOM, ARMC2, ASB6, ASB7, ASPM,
ATM, BUB1, BUB1B, C1QA, C1QC, C1R, C1S, C3, C4A, C4BPA, C4BPB, C6, C9, CABLES1, CACNA1I, CACNA2D2, CAMTA1, CD5L, CDC45, CDCP1, CDH12, CDH5, CEP44, CFB, CFD,
CFH, CHKB, CHMP4C, CKAP2, CLCA2, CLU, CNMD, CNOT1, COL6A6, CP, CPB2, CRB1, CROT, CSNK2A1, CST3, CTR9, DCD, DDB1, DERL1, DGKG, DICER1, DMD, DNA2, DNTT, DSN1,
DUOX1, ELN, EPYC, ERVK-10, ETF1, EXOC6, F13A1, F13B, F2, F7, FAM169A, FASN, FGB, FGFR1, FGG, FN1, GABBR1, GARIN5B, GC, GCC2, GCN1, GDF10, GFAP, GJC2, GRAP2,
GRIA1, GRIA2, GRIA3, GRIA4, GSN, GTPBP3, HBA2, HP, HPR, HPX, HRG, ICAM4, IGDCC4, IGFALS, IGHA1, IGHG1, IGHG2, IGKC, IGLC1, IGLC2, IGLL1, IGLL5, ITGA2, ITGA2B, ITGB3,
ITGB5, ITIH1, ITIH2, ITIH4, JARID2, KCNMA1, KHDRBS2, KIAA0232, KIAA0753, KIRREL1, KLC1, KLK3, KLK6, KNG1, KNL1, KRT1, KRT10, KRT13, KRT14, KRT16, KRT18, KRT5, KRT6A, KRT6B, KRT7,
KRT9, LAT, LBP, LDB3, LTBP4, LUM, MACF1, MIA2, MIS12, MOCOS, MTREX, MYL4, MYLK3, NCOA3, NDC80, NID1, NLRC4, NLRP1, NPHS1, NSL1, NUF2, NUP214, OBSL1, OPTN, OR2T6,
OR3A2, OR8D2, ORM2, PALB2, PAPPA, PARD3, PASK, PCDH1, PCED1B, PDE4B, PDPK1, PDZRN4, PEG3, PF4V1, PHC3, PIGR, PLA2G4F, PLAG1, PLAT, PLG, PMF1, PNMA1, PNMA2, PON1, PON3,
PPBP, PROC, PROS1, PRRC2A, PRSS3, PRSS3P2, PTK2, PTPN1, PTPN5, QDPR, QTRT2, RANBP2, RANBP3, RESF1, RFX7, RLF, ROBO3, RRP1B, RTKN2, RYR2, SAA2, SAA4, SACK1C, SACS, SAFB2,
SCAF1, SCN5A, SERPINA1, SERPINA5, SERPINC1, SERPIND1, SERPINF2, SERPING1, SERTAD3, SETDB2, SETX, SGO2, SH3BP5, SHBG, SLA2, SLC1A5, SLC25A13, SLC48A1, SLC6A9, SLC9A8, SMPDL3A, SORBS3, SPAST, SPATA31A7, SPC24,
SPC25, SPEF2, SPTLC2, ST13, SUMO2, SYK, TBC1D19, TF, TGM4, THBS1, THRAP3, TIAM1, TLN2, TNS3, TRAPPC11, TRIM33, TSC22D1, TTN, TTPAL, TTR, TXNDC2, UBC, UBE2L3, UNC79, VTN,
ZNF232, ZNF292, ZWINT

Gene list: FGA
fibrinogen alpha chain. The protein encoded by this gene is the alpha component of fibrinogen, a blood-borne glycoprotein comprised of three pairs of nonidentical polypeptide chains. Following vascular injury, fibrinogen is cleaved by thrombin to form fibrin which is the most abundant component of blood clots. In addition, various cleavage products of fibrinogen and fibrin regulate cell adhesion and spreading, display vasoconstrictor and chemotactic activities, and are mitogens for several cell types. Mutations in this gene lead to several disorders, including dysfibrinogenemia, hypofibrinogenemia, afibrinogenemia and renal amyloidosis. Alternative splicing results in two isoforms which vary in the carboxy-terminus. [provided by RefSeq, Jul 2008] (NCBI Entrez Gene Database, 2243)
Link: http://www.ncbi.nlm.nih.gov/gene/2243
